Organism: Homo sapiens
Source: ChEA3 tissue library, fibroblast
Content: genes co-expressed with the factor in samples of this tissue

Co-expressed genes (300):
ANKRD52, GNB1, YAP1, SRRM2, PBX2, ATN1, PIP5K1A, CPSF7, GANAB, ATP2A2, ATXN2L, CDC42BPB, PRRC2A, SRCAP, GPR107, ACIN1, HNRNPA3, WDR82, LASP1, OCRL, WNK1, ZNF664, HIRA, POLR2A, PPP3R1,
EIF4G1, AP2B1, DLST, GLYR1, ZDHHC5, XPO6, UBE3C, KDM2A, HNRNPUL2, CTNND1, SEC16A, ATXN7L3, MINK1, YWHAG, TAF15, TEAD1, HNRNPUL1, MAP4, TRRAP, GSK3A, NACC1, HTT, PICALM, XPO7, MAML1,
SF1, PRKACA, INPPL1, PACS1, KIRREL1, KMT2D, PATL1, CHTF8, CBX1, ATP1A1, NFE2L1, GNA12, CLSTN1, CDK12, MYH9, BCL9L, DAG1, PRR12, UBE2Z, FAM120A, SLC41A1, NUP153, SYMPK, GALNT2, ERF,
HDGF, NUS1, HNRNPUL2-BSCL2, DVL3, VAV2, PRPF8, MAPKAPK2, NDST1, PCBP2, ACTN4, ACTR2, MICAL2, CASC3, ATRN, WDR26, U2AF2, MPRIP, LENG8, ATXN1L, PTBP1, RGP1, SUPT6H, ZC3H7B, ZBTB12, C15orf62,
CARM1, FLNA, NOTCH2, FAM168B, CNOT3, UNC119B, MGRN1, TAB2, MED1, GNAS, IQGAP1, BLTP2, SENP3, PABPC1, SKI, PLCG1, NCKAP1, ETS1, TGOLN2, NR2C2, DLG4, RNF145, SYNGAP1, TEX14BP, BAG6,
SMARCD1, UBFD1, ZNF592, SELENON, PACSIN2, ZMIZ2, SNRNP200, BRPF3, ABL1, GBF1, NCOR2, ARHGAP35, APP, PPP6R1, MTA1, SMURF1, SMG7, CIC, OXSR1, CCAR2, GSK3B, SEC14L1, KMT2B, MSN, UBTF,
UBE2E1, POM121, POM121C, LLGL1, KHSRP, PIEZO1, NPLOC4, PAK2, TXNDC5, PPP1R18, ISY1-RAB43, MLEC, APH1A, MLLT1, AP2A2, ERGIC1, SMG5, MAST2, TFDP1, TRAPPC10, SLC7A1, AFF4, IPO7, PABPC4, ILF3,
TASOR2, STT3B, WIZ, RAVER1, PEX5, UGGT1, TRIP12, PIP4K2B, REXO1, MTCL2, TLN1, DENND5A, FURIN, ZFP91, LARP1, LRRC59, LAMC1, NLGN2, HNRNPK, ARHGAP23, DDX39B, CEP170B, CREB3L2, RERE, RAD23B,
MCL1, EP300, UBAP2L, HNRNPL, CNOT1, GRK2, IGF2BP2, FKBP10, PURB, CHAMP1, ARHGDIA, CMTR1, SH3PXD2A, TMEM131, DIAPH1, MYOF, MDC1, NOP9, KHDRBS1, MYO9B, INTS1, SAMD4B, GGA3, SPINDOC, TNS1,
SRF, RAPGEF1, SH3BP5L, SRRT, HUWE1, PRKCSH, ILRUN, WDTC1, POLR1A, MAP4K4, FBRS, UPF1, KIF1C, EIF4G2, RPTOR, HIPK1, STRN, ARHGAP21, IGF2R, PTPRJ, FUS, PTPA, ZZEF1, SCAF1, DGKZ,
UBQLN1, PCNX1, RRBP1, ARHGEF11, ZFAND3, CSNK1D, NIBAN2, GTF2H4, TNPO2, NOMO1, ANO6, CEMIP2, SSRP1, TAF5L, CKAP5, GDI1, CHD3, AIDA, NUP188, TRAM2, SCRN1, MICAL3, CTIF, NOMO2, TFE3,
GCN1, HNRNPM, SF3A1, TAF1C, PRPF19, SCRIB, BCL2L2, GNAI2, USP35, TTYH3, POFUT2, NEURL4, ADIPOR2, PLCB3, USP12, FAM168A, PAFAH1B1, ICMT, CIZ1, RAI1, GTF2I, DNM2, MAP7D1, NUFIP2, TIMP2

Transcription factor: UBP1 (upstream binding protein 1)
